Organism: Homo sapiens
Source: Enrichr library Tissue Protein Expression from ProteomicsDB
Set type: proteins with high abundance in a cell line or tissue by mass spectrometry
Resource: https://www.proteomicsdb.org/

Genes (301):
ABCA1, ABHD15, ABHD5, ACBD6, ACRBP, ADCK5, ADCY3, ADGRG3, AGBL4, ALDH3B1, AMBRA1, AMIGO2, ANKRD12, ANKRD33, ANTXR1, AP1S3, ARID4B, ARL4C, ARLN, ARMCX4, ARSL, ASIC5, ATF7IP2, ATG14, BCL2L14,
BICC1, BMP3, BMP7, BRPF3, C8orf34, CALHM4, CAMKK2, CAPN5, CARD10, CCDC197, CCND1, CCND3, CCNI, CCNL1, CCNT2, CCR5, CD300LB, CD69, CD70, CD72, CDKN1A, CEP135, CFAP20DC, CFAP298, CFAP47,
CFTR, CLCN5, CLSTN2, CMTM3, CNKSR1, COL8A1, COQ10A, CPNE7, CREG2, CRIM1, CST11, CTC1, CTSF, CYB5R5, CYRIA, DAPP1, DGKB, DGKE, DGKK, DHRS12, DLG5, DNASE1L3, DRC5, DSCAML1, DUOX1,
DUSP15, DYRK4, EAF1, EBPL, EGFL6, ELAPOR1, ENGASE, EPG5, EPHA7, EPHB6, ERC2, ERO1B, ETV6, FAABTP, FAM124A, FAM182A, FAM27D1, FAM3A, FAS, FBXO16, FBXO25, FDXACB1, FKBPL, FLG, FRS2,
FZD10, GALR3, GAS6, GCNT2P1, GDPD1, GET1, GFRA1, GLMP, GMEB2, GPAM, GPR68, GPS2, GRM4, GUCY1B1, GULP1, GYPA, HAVCR1, HECW2, HOGA1, HOXD1, HSPB2, HYDIN, IFIH1, IFNA14, IGSF1,
INSR, IQCE, IQSEC2, ITFG2, ITGA10, JARID2, KCNAB3, KCNN3, KHDRBS2, KIF18A, KIF5A, KIFC3, KIR3DX1, KIRREL1, KL, KLC3, KRT75, KRT85, KRTAP11-1, LEPROT, LHX8, LINC00313, LMOD3, LOXL4, LRP6,
LRRC41, LRRC7, LRRIQ4, LZTS2, MAGI2, MAP3K11, MAP3K3, MAP3K8, MCM9, MED28, MID1, MIER1, MINDY4B, MMAA, MMP3, MOSPD1, MS4A7, MTG1, MTSS2, MYF6, NDEL1, NEFH, NFRKB, NLGN2, NLK,
NLRP13, NMT2, NOD2, NUAK1, NXF2, OPTC, OR2A12, OR2A5, OR5AC1, PADI2, PAN3, PARP11, PCDHAC2, PDE10A, PDZD8, PDZRN4, PGPEP1L, PHLPP1, PITPNM1, PIWIL1, PLA2G15, PLA2G7, PLCB4, PLEKHG6, PLEKHG7,
PLSCR3, POU2F3, PPM1H, PPP1R27, PPP1R36, PPP1R3B, PPRC1, PPTC7, RADX, RASL10A, RASSF4, RBM43, REX1BD, RHD, RNF39, RRAD, RXFP1, SAMD1, SEC61A2, SEL1L3, SEMA5B, SFTA3, SFXN2, SFXN4, SH2D4B,
SH2D7, SHISA2, SHISA7, SIGLEC8, SIK1, SLC14A1, SLC16A7, SLC28A3, SLC35D3, SLC9C2, SLITRK4, SMAD7, SMPD2, SP100, SPIRE2, SRD5A3, STC2, STS, SULF1, SVOP, SYT1, SYTL5, TACR1, TAF8, TASOR2,
TBC1D8B, TBCCD1, TCTN3, TESK1, TFPI, TGFB1, TGFB2, THBS3, TIGD2, TIMM23, TLCD4, TLR5, TMBIM1, TMEM150C, TMEM179B, TMEM270, TNFSF13B, TNFSF9, TPCN1, TRBC2, TRHDE, TRIAP1, TRIM22, TRIM41, TRIM6,
TTC12, TYR, UBASH3B, UBE2V1, UGT1A6, UIMC1, USH2A, VAV3, VDR, VEZT, VLDLR, VPREB1, WDR17, WDR83OS, XYLT2, ZBTB42, ZBTB47, ZDHHC17, ZER1, ZFYVE26, ZHX2, ZMYND19, ZNF222, ZNF233, ZNF579,
ZNF608

Gene set: Caki-1 cell
